Organism: Mus musculus
Source: Mouse Genome Informatics, Mammalian Phenotype annotations of single-gene genotypes

Genes whose perturbation gives this phenotype (3):
- Ezh2 (enhancer of zeste 2 polycomb repressive complex 2 subunit): Ezh2<em1Jiaf>/Ezh2<+> PMID:38015625
- Lgals3 (lectin, galactose binding, soluble 3): Lgals3<em1Vari>/Lgals3<em1Vari> PMID:36062328
- Ppib (peptidylprolyl isomerase B): Ppib<Gt(RST139)Byg>/Ppib<Gt(RST139)Byg> PMID:24968150

Phenotype: increased internal diameter of femur
increased cross-sectional distance that extends from one lateral edge of the femur long bone marrow cavity, through its center and to the opposite lateral edge of the bone marrow cavity through the mid point of the femur
Identifier: MP:0013620
Synonyms: increased endosteal diameter of femur; increased femur bone marrow cavity diameter; increased femur medullary cavity diameter; increased inner diameter of femur
Parent terms: is a abnormal femur morphology; is a abnormal long bone internal diameter
